paraphilia disorder
Homo sapiens, Harmonizome dataset DISEASES Text-mining Gene-Disease Association Evidence Scores

Set type: disease
Association: gene-disease associations from automated text-mining of biomedical literature
Measurement: association by text-mining

Genes (16):
- EGOT (eosinophil granule ontogeny transcript)
- GNRH1 (gonadotropin releasing hormone 1)
- METTL13 (methyltransferase 13, eEF1A N-terminus and K55)
- KHDRBS3 (KH RNA binding domain containing, signal transduction associated 3)
- ADD2 (adducin 2)
- ABCB6 (ATP binding cassette subfamily B member 6 (LAN blood group))
- PNP (purine nucleoside phosphorylase)
- MAOA (monoamine oxidase A)
- SLC4A4 (solute carrier family 4 member 4)
- MARS1 (methionyl-tRNA synthetase 1)
- GRN (granulin precursor)
- ADAMTS2 (ADAM metallopeptidase with thrombospondin type 1 motif 2)
- MAOB (monoamine oxidase B)
- CBS (cystathionine beta-synthase)
- ITGA2 (integrin subunit alpha 2)
- IFNB1 (interferon beta 1)
